mesenchymal cell proliferation
Bos taurus, Gene Ontology annotations

The multiplication or reproduction of cells, resulting in the expansion of a mesenchymal cell population. A mesenchymal cell is a cell that normally gives rise to other cells that are organized as three-dimensional masses, rather than sheets.

Identifier: GO:0010463
Parent terms: is a cell population proliferation
Child terms with annotated genes: mesenchymal cell proliferation involved in lung development (1); kidney mesenchymal cell proliferation (2); mesenchymal cell proliferation involved in ureteric bud development (1); metanephric cap mesenchymal cell proliferation involved in metanephros development (1)
Aspect: biological process
Evidence codes: IEA electronic annotation

Genes annotated directly (2):
- FGF4 (fibroblast growth factor 4): involved in, IEA
- FGF7 (fibroblast growth factor 7): involved in, IEA

Further genes annotated to more specific terms (5):
GPC3 BMP7 TBX2 SHH OSR1
